GO term: regulation of arginine biosynthetic process
Species: Mus musculus
Database: Gene Ontology annotations
Description: Any process that modulates the frequency, rate or extent of arginine biosynthetic process.
Identifier: GO:1900079
Synonyms: regulation of arginine anabolism; regulation of arginine biosynthesis; regulation of arginine formation; regulation of arginine synthesis
Parent terms: is a regulation of small molecule metabolic process; is a regulation of amino acid biosynthetic process
Regulates: regulates L-arginine biosynthetic process
Aspect: biological process
Evidence codes: IMP mutant phenotype

Genes annotated directly (1):
- Cln3 (CLN3 lysosomal/endosomal transmembrane protein, battenin): involved in, IMP PMID:19284480
